Organism: Homo sapiens
Source: Enrichr library GTEx Tissues V8 2023
Set type: genes expressed above or below average in a tissue or tissue sample
Resource: https://gtexportal.org/home/

Up-regulated or higher (100):
HRG, ALDH8A1, AMBP, SAA4, ABCB4, ABCG8, APOC2, CPB2, HPD, PAH, INHBE, APOH, IGFALS, CYP2C9, SERPINC1, CFHR5, C4BPB, SERPINA6, FCN2, TTPA, ITIH3, TMEM176A, RDH16, SMLR1, CP,
CYP8B1, ITIH1, COLEC10, C9, SERPINA7, ITIH4, APCS, ABCG5, UGT2B4, FGL1, GLTPD2, CYP2E1, PZP, ACOT12, CYP2D6, MST1, AKR1C4, SLC22A9, AGT, KNG1, CLEC4M, APOF, MAT1A, ASGR1, CFI,
RTP3, C8B, RBP4, F7, GC, SERPINF2, CFHR3, C8A, ITIH2, CFHR4, APOC4, APOB, F2, PLG, ANGPTL3, CFB, ORM2, CFHR2, TFR2, C8G, MASP2, SERPIND1, F9, KLKB1, SLC17A2,
C4BPA, HSD17B6, F12, ASGR2, HP, CCL16, VTN, CFHR1, SERPINA11, ABCC2, GCGR, SLCO1B3, OIT3, ANG, C2, SLC38A4, APOA5, PON3, C5, HPX, AGXT, GDF2, HABP2, SERPINA10, F11

Gene list: Liver Female 40-49
